Gene list: EIF4A1
Species: Homo sapiens
Database: Harmonizome dataset Pathway Commons Protein-Protein Interactions
Description: eukaryotic translation initiation factor 4A1.  (NCBI Entrez Gene Database, 1973)
Link: http://www.ncbi.nlm.nih.gov/gene/1973
Set type: interacting protein
Association: protein-protein associations from low-throughput or high-throughput protein-protein interaction data
Measurement: association by data aggregation

Genes (2331):
SYNPO, PSMA5, PGRMC1, RAD50, DMAP1, DHX36, RPN1, DNAJA4, CDK2, SETX, HNRNPU, PKP3, PPP1R10, RNGTT, HMGB3, HNRNPDL, CPS1, ATM, ITGB1, H1-4, MLKL, WDR5, PKMYT1, TMEM109, P4HB,
P4HA2, TMC1, LUC7L2, ILK, KIF5B, RBM28, EXOC4, ABCF1, KIDINS220, PGRMC2, FYTTD1, PTBP3, XRN2, SYNCRIP, ABCC2, SNRNP200, MAPRE1, C8orf33, IPO5, PPP1R9B, PRKACB, TXNDC5, IGKV1-5, SRPRB, ATG4B,
MRPS22, PRPH, FOLR1, PSMB4, MTDH, GYS1, CCNA2, PPP2R1A, PPP2R2A, PCBP2, MYO1B, CHCHD3, AIMP1, MCM6, TKT, YWHAE, CTSD, SMC4, HSPA4, MAPKAP1, CPSF6, CBLB, ERCC1, ALB, MRPS12,
EIF4B, C18orf32, SNRPA, SRSF4, APEH, VAPA, DHRS7, FLNB, AMPD1, MYO9A, SNUPN, NR2F2, FKBP8, RAVER1, CKAP4, NOP9, RPL27, EIF5A2, CTNNA1, DNMT1, SERPINB5, SPTLC1, RIOK1, CORO1B, MAPK13,
HEATR1, ADK, DDX27, AIFM1, PFN2, UBE2M, SRP9, ARRB1, NSF, MRPS28, ASS1, VAT1, P3H1, SPTBN1, MED17, AFDN, UBN1, EIF6, PSMG1, UACA, VDAC1, CBS, TTC9C, PDHB, C3,
DCPH1, RPL18, YWHAZ, SRSF7, RPL34, MRE11, TMED10, ATP1A1, ATXN10, STRAP, RPTN, MED11, DNM1L, HSPA1L, CFL2, HS2ST1, PNP, HYOU1, IDH3B, IGF2R, HIBCH, UQCRC1, STAT3, EIF2AK2, LRRC1,
ESR1, METTL13, HSPBP1, TUBB, SHOC2, CKAP5, UBA5, DICER1, CCDC47, CLIC5, MYO15B, KIF21A, ATP1B3, MATR3, NRDC, RPS29, AHSA1, TGM1, FAF2, SHROOM3, SCAP, CNP, CDSN, HSDL2, CAPZA1,
OXSR1, KIF2C, PRKAG1, HMGB2, RFC2, FMR1, GMPPA, NFIC, RANBP1, FASTKD2, RRP1, FERMT1, STBD1, ALDH1L2, ONECUT1, CALML5, F7, GOLGA2, TSLIG3B, S100A4, POLR3E, MAP2K3, PRRC2C, CSTF3, CAMK2D,
PRPF40A, ELL2, SPTBN2, COPB2, NCAPG, EZR, EIF5, YTHDF2, HSPA6, CLTCL1, CAT, ABCB7, H3-3A, FUS, MYH14, FLNC, SLC25A24, MTHFD1, SNRPE, SEPSECS, DNAJC11, EHD1, U2AF1, SAR1B, PPP3CA,
RPS6KB1, PUS7, RRS1, NAA15, KRT19, ACOT8, POFUT1, ACTC1, EBNA1BP2, EIF4E, STAG2, CHD8, SCCPDH, AHNAK, RANBP2, TUBB8, KRT13, ATG7, FTO, PRKCI, EXOSC2, PSMD6, POLR2H, BZW1, KARS1,
ESYT2, CTSA, TNRC6B, LONP1, KIFBP, HMGB1, RAB15, NCSTN, TRIM21, DBN1, IDH3A, MARK2, INPP4B, NAT10, PHB2, RPP30, PPA2, KRT77, NUP153, NXF1, NOP2, CHI3L1, RBM4B, COG7, FAR1,
TAF5L, EPS8L2, MED6, KRT33B, NCOR2, SMARCC2, ERGIC3, RFC3, IRS4, TUT4, PDCD4, ROCK2, TOP2A, POLR2G, SSBP1, CLTA, CAPN2, MED8, EPS15L1, HSP90AA4P, PRKD1, ATG16L1, USO1, GYG1, SNRPD2,
MED10, FAU, HSPA12A, LYPLA1, HSP90AA1, CNOT10, RNH1, NUMA1, PARP4, TIA1, TWF1, GATAD2B, PEBP1, DNAJA1, ARAP1, GTPBP1, RPLP0, KRT7, ARFIP1, RRP12, TMEM205, ZMPSTE24, POLR2F, GANAB, CNOT3,
ERCC6L, SLC25A11, DECR1, SEC22B, ARFGEF2, FXR1, S100A9, RCN2, BROX, BRD7, SEC31A, MED14, FTSJ3, ANP32A, SYNJ2BP, AUP1, ANKHD1, GEMIN4, EWSR1, MYO1E, ACTBL2, API5, EIF5B, AGPAT5, DARS1,
VTN, RPL26L1, HADHA, CUL4B, RPS19, LARS1, TUBGCP3, ITPR3, LARP4, PLIN3, TALDO1, XPO4, FAM91A1, SPTAN1, BCKDHA, CDK1, AIMP2, ATP5PO, NONO, RAP1B, YY1, UBR4, MAPK6, TENM3, SCAF8,
ALDH9A1, GMPS, BCR, RBM45, SET, PSMA2, BZW2, PDHA1, LRPPRC, POLR1C, MAIP1, AAR2, SRSF11, PRKAA1, SAFB2, MTPN, DDX24, DHRS2, SUMO3, SPRR2E, POP1, PDLIM5, OGDH, RAB21, HIGD1A,
CAPRIN1, PABPC3, EXOC3, CNOT6L, WDR62, DUS3L, PER2, RAE1, SOS1, VSIG8, DNAJC13, FIS1, DEPDC7, PFN1, VCP, COLGALT1, CA2, DAZAP1, RPL28, CCNB1, MCM4, FARS2, SNRPF, FERMT3, ILF3,
GLYR1, DHX30, IPO7, MAP1B, EXOSC6, NSDHL, ESYT1, UBC, USP24, SH3RF2, PPP2CB, MED12, ECPAS, CCT4, SKP1, GRWD1, ATP5PF, PSMC3, BUB1, NOMO1, EP400, HP1BP3, GOT1, SMARCAD1, TRA2A,
ARF6, KPNA4, THRAP3, NDUFAF4, WDFY3, MED4, HIC2, DTYMK, FAM162A, YES1, PKP1, KBTBD6, DHX8, VAMP3, CHERP, YLPM1, S100A7, XPOT, PDCD10, ATAD3A, POLR3A, DDX1, PSMD3, AURKB, HSPA7,
GNL3, DOK1, EEF1D, HEXA, H1-5, ANKFY1, TIMM44, SYNGR1, HSPH1, GTF2I, QKI, TNPO1, FAF1, RPL26, MED26, MYL12B, NUP37, WAPL, NBN, GNAO1, MVP, UPF2, PAK4, ALG1, TAB3,
XRCC6, SSR3, USP15, NDUFS7, HIP1R, COPS6, CDK9, CARD9, TTLL12, COG5, DSC2, CLIC1, FDFT1, PRR4, PRP4K, TRMT1L, KRT35, ATG3, PRCC, IGF2BP1, XPO6, RFC1, PDCD6, ATP2A3, PABPC4,
PABPC1, SFI1, IKBKG, MCCC2, SF1, MYC, HK2, MIDEAS, GPS2, PHB1, ABCE1, POLDIP2, KIF5C, CDKN2AIP, COPA, HASPIN, MACF1, ARHGEF2, IKBKB, GTF3C2, WDR36, AGO1, MED29, ANXA4, LYAR,
TOP1, DHCR7, CHD1L, PAK1, MED20, POLRMT, NOLC1, HNRNPM, BSG, LIN28B, RPL10A, HARS1, TOMM22, NDUFS2, NUP188, GNB4, HSPD1, ATP4A, NAP1L1, GNAL, IQGAP1, SUPT5H, TTC1, TTK, POLR3D,
GNL2, APOE, AZGP1, TJP1, MYL4, ECT2, FBXW8, NPM1, GLA, TARS2, MAP2K7, CHCHD1, SLC1A5, CDC23, HEXIM2, CORO7, ARPC2, SLC25A3, PYCR2, SV2A, H2BC11, RPS11, SDHB, EXOC5, IDE,
GPN3, USP39, PPIG, LPCAT1, DDX55, CHCHD6, XRCC5, VAV2, RPL21, ADNP, RPL32, PIK3R4, PER1, COA6, MRPS6, IRGQ, KHDRBS1, ATAD1, CDIPT, SNAPC4, HSP90AA2P, SEPTIN2, YARS1, GNA14, PRPF19,
CRY2, TRAP1, ENO1, RPS27, CMBL, PPP2CA, GRB2, HNRNPF, PSMA6, PFKM, LASP1, PSMA1, PFKL, LANCL1, ZNF121, ANXA8, KYNU, KRT16, IMMT, DDX50, PRXL2A, PARVA, RPL14, OTUB1, RCC1,
DOCK8, UBL4A, GALE, KRT80, ARSB, CCDC124, CCT7, IMPDH2, CNOT11, ABT1, DNAJC9, EXOSC10, SRP68, PLS1, SCYL2, MYO5C, NIPBL, DDX23, FASN, RPS6KA4, RFC5, BAX, PCNT, DNAJC7, NIBAN2,
MYH9, IPO13, MRPS34, POC1B, NEK9, KRT14, RPS9, PNKD, HDAC5, UBAP2L, MDH2, SQSTM1, PUM2, MOGS, MTA2, BAG4, VARS2, CLU, HIRA, MCM5, EEF1B2, GLB1, DDX3Y, GOLGB1, TF,
DYNC1H1, PDIA3, NUDC, LRWD1, ELF2, PPP1CC, SEPTIN7, CNDP2, LMNB1, SAMHD1, HM13, TMLHE, RAB11B, INTS12, MED24, TXNDC12, TK1, IPO9, PCYOX1, ARF1, CBX3, CCM2L, MED13L, KRT71, RAB39A,
ANP32B, NUCLEOLIN, RANGAP1, RNF2, DAP3, GSPT1, GNAI3, NBR1, SDF4, H2AZ2, MAGEE2, SLC3A2, UBE2N, KRT18, LLGL1, AFG2A, H1-10, TMOD3, GSDME, TAB1, RAB35, SUMF2, SART1, RPAP2, TYMP,
PRDX6, NOC4L, ATP5F1A, WDR33, RBM39, CYP4Z2P, DSG4, ATP5PD, FAM110B, RPL23, PSMC2, TNS2, TSLIG3A, FEN1, SRP14, SEC24A, NEXN, RPSA, CIRBP, RRM1, SFPQ, ESF1, ORC3, GPKOW, KANK2,
CDC37, PAICS, NUDT1, POLR2L, KRT24, MYL6, EHMT1, RPL12, GALK1, ACTG1, EPB41L5, NCAPD2, ATP1A3, YWHAQ, ATP5F1C, APOBEC3B, RCBTB1, LIMS1, PPP2R5D, CAD, ANAPC5, BRD8, ANXA2, SRSF3, CPSF7,
CSNK2A1, MSI2, ARF5, IGHM, RPL35A, EPS15, LMAN1, ARPC1A, CHTF18, TIMM50, SPRR2B, DHRS7B, ALAD, SRPRA, PRKCSH, ARF4, SRRT, RPL13A, DIMT1, GTPBP4, TARS1, NDUFAF3, PUF60, KTN1, DSP,
SCAMP3, TIMM23, ALDH3A2, CBR1, TUBG1, CCNT1, ITGAV, HELLS, PSMB5, MED31, DDX39B, PGK1, NUDT21, KRT9, DDX19A, G3BP1, ABLIM1, BAG2, TUBA3E, NDC80, RFT1, NSUN2, DDX28, OSBPL8, POLR2A,
AKAP8, RNF130, PSMC4, PLOD1, HNRNPA1, PCF11, NIPSNAP1, PAIP1, PFKP, HNRNPH3, ANLN, RPS10, DRG1, SRSF10, PAWR, H1-0, NUP107, TUBA1C, TOP2B, RPL5, DNAJB11, KRT6B, ATP6V1A, NKRF, DDX21,
RPLP2, RPL8, PSMB3, KRT76, MBD3, ATP5MF, PLRG1, CKS2, YBX2, SUPT16H, INTS6, RMDN1, RPS28, DCD, AASS, AP2A1, RPF2, SLC2A1, STAG1, FANCD2, LETM2, ITGA5, FERMT2, RAP2C, S100A8,
ASPH, FHOD1, GTF3C1, YWHAG, THOC1, RPL23A, CLPP, TSR2, NELFA, PAN2, RBM17, ACTN3, RNPS1, LSM14A, PKM, SRPK1, VIM, PLS3, CPSF3, CAPG, THOC6, SF3A3, NDUFS3, DHX15, PEF1,
DGAT2L7P, PGAM2, EIF4G1, KHSRP, TSR1, POFUT2, LARP4B, PPP1R12A, PRDX1, FIP1L1, EIF3K, INTS1, TUBA1B, RANBP6, KANSL1, C11orf68, ATRX, PRPF39, OPLAH, SCO2, AP1B1, TRIP13, HDHD5, CALM1, HNRNPLL,
MRPL43, PSMA4, GNA13, CDK5, NOL8, ZW10, TAGLN2, PRKCB, GPRC5A, XPO5, SRRM2, BRD2, YWHAH, PYGB, PCMT1, TSN, BMP2K, EIF3A, CNN3, STOM, ZNG1F, CLIC2, PSMD12, ARF3, ATP5MG,
PDXK, GTPBP10, HNRNPL, FSCN1, ATP5F1B, DPM1, IDH2, BCAP31, GSTK1, PAN3, FN1, DAGLB, COX4I1, GNB3, PDAP1, VAV3, ACTN2, KRT6C, NDUFV2, RPL10L, TLN1, CENPA, EIF4H, UQCRC2, LARP1,
SMARCA4, BYSL, SRP19, GFPT1, RACGAP1, LRRC40, RPS3A, YEATS4, POLR2B, AP3B1, GFPT2, DLAT, HDAC2, RBBP7, CLPB, ELOC, ABHD10, MED25, SNRPB, RDX, EIF3I, UBE2NL, TRMT6, HPRT1, VCL,
STAB1, NAP1L4, STON2, NUP155, DAD1, BCLAF1, DIAPH3, RAN, POF1B, ARPC5, DDX18, MED7, ALDH2, DOCK1, LGSN, RFC4, SDHA, ACOX1, CWC15, KIF5A, PARP1, PSMB2, UBR2, LENG9, SERPINB3,
CPSF4, PSMA3, RNMT, PSMD7, BLM, NUP133, TMEM43, SUGT1, CBR3, CLTB, ATP6V1G2, TOX4, PIP, LUZP1, AGO2, RPL35, TJP2, DYNC1LI1, SOD2, IKBIP, PPP2R1B, ETF1, EIF4ENIF1, POGZ, CANX,
RAD18, UBD, TEX10, ZC3HC1, AKAP8L, PGAM5, RPL3, DDOST, PPL, APOB, IGHG2, DLD, BUB1B, PEG3, SPECC1, DNALI1, VPS51, SNAP23, MLH1, NIF3L1, CYFIP2, DOK7, FARSB, AQR, RPL30,
ADRB2, KRTCAP2, HNRNPA1L2, SURF4, ATR, PURA, ELMO2, CDK19, EIF3E, KMT2D, RTRAF, SIPA1, TRAPPC3, NOC3L, LUC7L, ALKBH7, SNU13, TOR1B, VASP, PPME1, TNPO3, UTP18, PSMD13, ANXA11, GDI2,
ACAA1, SEC23A, SNRPG, NAXE, PPP2R2B, RPL10, CSDE1, SKP2, ATP2A1, POLE, DHX38, TIAL1, ZNF787, SRPK2, HDLBP, AGFG1, PABPN1, NACC1, OAT, NDUFS1, ZNF638, KRT82, ESD, HACD3, POLR2J,
PI4KA, LTV1, RPS6KA2, CDC20, MKI67, GOLGA7, THAP1, INTS13, LRRC59, EIF3B, BID, PRPF6, CDC25C, FARP1, DNAJB1, IQGAP2, SPRR2A, ENO2, SNRPC, IPO8, SLC25A12, TEFM, KPNB1, PRPF38B, CRY1,
MAP2K2, RPL17, PLEC, EIF2S2, UBE2S, GTF3C5, WDR11, MRPS9, CTPS2, XRN1, SFXN1, CD81, GART, TGM2, GTF3C4, ANXA1, RPL37A, TOMM70, TUBB6, LIG4, EXOC2, STRBP, FLII, EGFR, GAR1,
RXRB, DUT, PWP1, APOBEC3C, HNRNPC, PAFAH1B3, GPC4, HSPA9, GRSF1, KRT78, TYMS, RPS23, COPB1, CUL4A, UBA1, IPO4, MYO3B, CTSH, PGD, TRIM29, TNPO2, ME2, NIBAN1, MYO18A, PAFAH1B2,
MMS19, MAPK1, CCAR1, SAR1A, RCC2, ACLY, BAZ1A, TAF9, LGALS1, APBB1IP, HNRNPR, SLC25A6, CDK8, PRDX4, IRAK1, HLA-B, RPLP1, ATXN2L, EIF4G2, LGALS7B, RPS5, PPP6C, ACSM3, TAF15, IARS1,
HSP90AB4P, ANAPC1, PTPN14, WDR1, ACAT1, PTK2B, CDKN1C, ELOB, NR2C2, BCAS2, PRKDC, RPL18A, DHX29, UBB, RPL24, AKR1C1, WDR77, RPL13, MIF, PRH2, SRSF6, BTF3, SUMO1, DDX31, FLOT1,
TBL1XR1, ACTA2, RACK1, ARHGEF1, ERLIN2, GFM1, UBR5, EIF3F, SACK1H, SNRPB2, IGF2BP2, RUVBL2, PPM1D, IDH1, NFKB1, SRP54, PPP1CA, TUBAL3, NUDT16L1, VPS45, NELFCD, H2AC1, ERO1A, NUP205, COMT,
PELO, MOV10, EPB41L3, TMEM214, CS, STOML2, ARPC3, HNRNPA3, RBBP5, CLP1, CTTN, EHHADH, DNM3, IGF2BP3, SMARCE1, SRP72, SREK1, SYNE1, NCOR1, COPE, RPL31, PSMG2, CHTOP, TBC1D2B, RBMX,
MAX, TUBA1A, NDUFA13, ZNF510, MTA3, EMG1, CCT6A, SNRNP40, STAT2, MCM3, GUCY2F, H3C2, NASP, APEX1, GAPDH, MED9, MRPL13, LMO7, RPS2, ACTR1A, RSL1D1, MED16, ATP2B4, RPL36, KRT5,
SNX2, CCNB2, TUBB3, SNAP29, RNF17, NEDD4, KRT6A, MDN1, EDC4, CNOT2, MED28, PSMC6, ZCCHC3, AFG3L2, RAD21, CUL1, EXOSC3, HACL2, RAB10, ABCF3, DAB2, UBA52, MDM2, CSNK1A1L, TMPO,
RAP2B, PSMD9, TTBK2, MED19, ANK2, CAPZA2, ENAH, SLC16A1, SRSF1, SACM1L, PDLIM7, CCNC, SMARCD1, SF3B3, G6PD, UTP3, NUP210, HSD17B4, DHX57, UNC80, CHEK1, CDC5L, PPP2R3A, TPX2, DKC1,
ACADM, VRK1, POC1A, NOP58, PSMD14, ARCN1, H2AC4, MYL12A, CDC73, SPEN, CACYBP, MED21, CPSF1, CELF2, AAMP, NUP88, CORO1C, UBTF, MACROD1, ATP2B2, SLC25A1, HLTF, EEF1A1, SHMT2, PRDX2,
RPL15, ACOT9, CLASP1, ITSN2, BCL2L2-PABPN1, CLTC, RCOR1, RPS24, RPAP3, CSTB, SMC2, CTPS1, ATP1A2, FKBP1A, TPI1, CNN2, NACA, NME2, EIF4E2, SLIT2, PELP1, CNOT9, HKDC1, EIF2B4, RPL36AL,
PALM2AKAP2, ATP6V1B2, DYNC1LI2, HSPA4L, TIMM10, NME1, CARM1, DPF2, ZC3H15, GMFB, YTHDC2, SNX24, DTD1, PCBD1, RAF1, RPS4Y1, TNFAIP2, AP2S1, BRI3BP, TFRC, POLR2C, RPS18, SVIL, SEC61B, RPL11,
ANXA5, GPC6, VPS33A, TFB2M, CSNK2B, SLC37A4, CPT1A, VDAC3, CNBP, TSG101, G3BP2, HSBP1, COPS3, ERCC3, GABARAPL2, CCDC85C, MED12L, H2AX, STAU1, ARL2, KRT3, GRK3, PRMT1, NRG1, DYNLL1,
TPR, PCM1, UGDH, HEXIM1, CLINT1, AARS1, WDR18, EML4, HNRNPD, PARN, IK, MAP7, CSK, PSMC5, NOM1, NACA4P, UPF1, UBL5, RBM34, BTAF1, SUN2, RPS13, WEE1, PTGES3, ZBTB7C,
DNAJA2, IQGAP3, CNOT4, AFF4, AGL, SERPINB13, TANC2, RBM4, NOMO3, ACOT13, NDUFA2, VPS13B, PKLR, ABCD1, CYB5R3, EIF3L, DDX20, NMT1, SLC25A13, U2SURP, SSR4, UNC45A, KEAP1, TPM2, RPS25,
SCFD2, PSMD11, ANAPC7, NAA38, QPCT, HJURP, CCN1, NCAPH, GRK2, ATP9A, SMARCC1, PCK2, USP10, TTN, MED15, MED27, SLC7A5, GEMIN5, MED13, GABARAP, HAT1, SRM, LYPLA2, AHCTF1, CEPT1,
WASHC5, CNOT12, FBXW7, S100A11, EIF2D, SPECC1L, ZNF281, DIAPH1, GLRX3, YAE1, VPS36, ESPL1, SNW1, POLR2D, CPSF2, DDX19B, CUL3, RFX5, PSMD4, RPS20, RFX1, DEK, ARID1A, NELFB, ZNF326,
MPP1, PRKACA, DDX47, SCIN, GATAD2A, EMD, LMNA, ZC3HAV1L, ATP5PB, M6PR, STK24, ATP1A4, POLR2I, ITGA4, ATP2A2, NCOA7, CCT5, ZWILCH, DOCK5, GM2A, KRT8, SERPINB4, ELAVL1, RPL6, CHD7,
UBE2L3, TRMT61A, NHERF1, SF3A1, HDAC1, MICU1, MLLT11, SF3B2, TECR, ANXA6, PPID, CHD3, HBG1, RPS12, SNX12, SND1, TAOK1, SFXN3, ABAT, MAD2L1, MYO1A, SCAF4, GIGYF1, FLOT2, DPYSL2,
SRRM1, MYO1C, INTS8, EPDR1, DIDO1, TRIP12, WRNIP1, PSPC1, GTF3C3, PDCD5, CTNND1, LGMN, HSPE1, KRT31, SLC25A4, DCTN1, ANAPC2, RTCB, SRI, CNOT1, YBX3, TUBB4B, HDAC6, HSPB1, FNIP1,
DHCR24, SNRNP70, EIF2S1, UBE2C, PSIP1, DHX16, PSME3, CKS1B, SEC63, MYO9B, ATAD3C, PRDX3, SH3BP1, ALYREF, IMP3, TPM3, OPA1, VARS1, LSM12, KRT1, RPS6KB2, STOX2, DNAJC10, RAB33B, UMPS,
EIF3J, CDK17, CNOT6, ACTN1, H1-2, CCT3, SUCLG1, LIN7A, GSTM3, PCNA, KRT85, KYAT3, KRT75, RUVBL1, RARS1, LETM1, HSD17B12, TBL2, EIF3M, AKT1, IDI1, RAB5C, HSPA8, HNRNPA0, RPL4,
TTC27, NF1, S100A6, RPL29, INTS3, SUB1, TUBA4A, AP2B1, PRMT5, GNB2, RAC1, JUP, RANBP9, SHC1, EPPK1, ZYX, NUP93, PPIH, CSE1L, MYH10, CPT2, HNF4A, PNN, PSMB1, ERAL1,
KRT10, KCNH2, DAPK3, PTCD3, ASF1A, RAB1B, PSMB6, PSME4, CCDC180, EEF2, CMSS1, CPNE1, FAM110A, PACS1, SRSF5, PSMD1, STXBP3, SART3, PSMC1, DYNC1I2, ARHGEF7, NDUFA8, HNRNPH1, ABLIM3, SEC61A1,
PCBP1, EIF3D, POLD1, CDK3, C1QBP, SQOR, PUM1, KCTD12, RAB14, ACTG2, GP1BB, ATP2B1, TMEM160, SLIRP, PDIA6, COX17, CYRIA, TPM1, MED23, CSNK1A1, XPO1, BRD4, BRIX1, DDX3X, ANXA8L1,
ASNS, RCN1, SSUH2, RPS14, DOCK2, SMARCA2, STXBP2, SEPTIN9, RING1, LSM2, QARS, PLCB3, SERPINB8, MELK, VPS35, EIF4A2, TUBGCP2, SPATS2L, DNM1, PYGL, PPT1, UCHL5, MYBBP1A, BABAM2, VDAC2,
MYO6, STX4, LUZP2, STUB1, CIP2A, APRT, HTATSF1, CAP1, RAB11FIP5, SERBP1, DDX52, PEG10, GNA12, PLK1, CNOT8, SF3B4, YBX1, COPG2, RPA2, SEH1L, EXOC1, RPN2, AHCY, XPO7, LIMA1,
NOP56, ATP2B3, TOR1A, CKB, OTULINL, VAMP8, LRRFIP2, ACTL6A, NIPSNAP2, DNAAF4, EXOSC9, RPS6, PAIP2, TFG, ARHGAP1, EXOSC4, HEBP2, ARPC4, CDK4, RBBP6, CDC27, UQCRFS1, ARL1, KDM1A, RPS16,
RIF1, BUB3, OLA1, GUF1, ILF2, PLAA, WBP2, CDC16, ILKAP, H4C6, SIRT7, DNAJA3, ARL8A, TMED2, PPP3CB, MYO1F, PTPN11, ETFA, AP2A2, HIP1, SMARCB1, CPNE3, GPI, HMGA1, PES1,
LUC7L3, MED18, NUP214, GNAT3, ACO2, TCP1, CLGN, GCN1, RPS4X, VPS26A, MTREX, PPFIA1, MED30, TPP1, FBXO6, SMU1, COASY, NAPG, S100A16, CARD10, PAXIP1, ARG1, ALDH18A1, NCBP1, ZC3H4,
PPIB, ECH1, ATP5F1D, FKBP4, TUBA3C, PTBP1, PPP2R2D, MRTO4, P4HA1, AURKA, CFL1, HSP90AB2P, RBM42, RPL36A, PECR, CARS1, PKN2, TUBB4A, SRSF9, DNM2, NR2F6, DDX5, SGPL1, TRRAP, EFTUD2,
NAPA, ALDOA, UFL1, RBM3, GNB1L, HSPA5, RPS26, EEF1G, EEF1E1, MARS1, CLNS1A, RPS3, KRT4, SLC25A5, DHX9, VPS28, LPCAT2, MORF4L2, PSMA7, POP5, SMARCA5, TRMT2A, HSPA1B, ALDH1B1, CCT8,
SF3A2, ALDOC, TAF12, SIN3A, SCYL1, RPL22, ABHD12, TRIM25, CYP2C8, MAP4, ZC3HAV1, PPIA, HCFC1, RBBP4, HSP90AB1, HNRNPH2, ZNFX1, KIF11, ERLIN1, RPL7A, ITGB2, SUPV3L1, WDR45B, NME2P1, LCP1,
CCNO, RPL7L1, KTI12, NDUFA9, WIZ, RPS8, GULP1, SFN, TLN2, CYCS, TUBGCP4, GEMIN6, PA2G4, ST13, SF3B1, VPS33B, BOLA2, CCT2, RNF32-DT, CNOT7, GSTP1, RNPEP, EIF2S3, LMAN2, GSTM1,
SMAP2, RECQL5, ACACA, LDHA, SMN2, SMCHD1, MSN, COPG1, GID8, RAB3GAP2, THOC2, MISP, GAPVD1, KANSL3, RAB11A, HNRNPA2B1, POLR3C, KIF27, ARHGAP4, IDH3G, PARVB, GARS1, SUMO2, CWF19L1, PGAM1,
RAD23A, SNRPA1, TGM3, HBZ, SNRPD1, GSTO1, GFAP, CDKN1B, COX6C, LSM3, PRKAR2A, NHP2, NECAP2, ACIN1, NCKAP1L, CHD4, MCM7, RBM10, RPS15A, ITPK1, TFPI, VCAM1, EPN1, ACTN4, NDUFA5,
SYMPK, FLNA, PIP4K2A, MSH6, UBE2Q1, PTGES2, STIP1, TXN, PRPF8, PLOD3, MED22, GOT2, PMVK, NARS1, SLK, RBMXL2, U2AF2, BAG6, TRIM45, LACTB, CRKL, UBA7, PTBP2, H2BC13, USP7,
PHF5A, SCRIB, TARDBP, RPS15, RPL19, RPL7, NPEPPS, DNAH2, TUBB2A, HSPG2, SERPINB2, DDX6, MARCKS, SEC31B, MEPCE, PSMD2, NDUFB11, HAUS7, SMC3, MAP2K4, DDX41, DDX42, HSD17B10, H2BC12L, ATP6V1H,
HNRNPUL1, DDB1, NSUN5, SEC23B, MAGED2, POLR2K, TAOK2, CHP1, USP48, GLUD1, PHGDH, HBS1L, MPP2, COPS5, TUFM, GNAI2, ANAPC4, FLCN, RBM12, DDX46, EEFSEC, DBR1, BLVRB, MSH2, SSR1,
RBM15, SERPINH1, ERP29, EPB41, TFAM, POLR1A, BABAM1, TBC1D15, KIF24, EEF1A2, GABARAPL1, TMEM33, MCM2, RPS6KA3, LRRC8C, HADHB, DSG1, ARGLU1, H2AC19, KPNA2, EXOSC1, CYFIP1, OGDHL, RPS17, RPA1,
MPRIP, AFG2B, PDCD6IP, PPA1, BCL7C, EIF5A, MLF2, FAM186B, PRPF3, HUWE1, PFDN2, TCOF1, PPP6R3, RBM14, H2BC21, LRRC47, AP3D1, SEC24B, TRUB1, PPP2R5C, KIF4A, DCTN2, NUF2, YWHAB, MPHOSPH10,
EHD4, NFKB2, CLPX, ATIC, DNAJB6, RAI14, GNB1, ATP5MK, SNRPD3, STAT5B, H2BC9, SNRNP27, MCC, LAMP1, ELP1, RPS7, HTRA1, DDX54, TM9SF2, PGM2, EXOC7, FKBP10, PBRM1, XRCC4, MED1,
SEPTIN11, TMX1, RBM7, TRMT112, SRSF2, NSMAF, ACTB, SMC1A, AAK1, RO60, EIF4G3, LDLRAP1, PSTPIP2, LGALS3BP, ZBTB43, CHD9, EIF3C, COXFA4, ORC2, PRRC2B, MAD1L1, DDX39A, CAND1, FBL, SLC25A18,
CALR, LDHB, PRPF4, PRKCD, HNRNPAB, DST, SF3B5, RPS6KA1, LRBA, DPY30, FANCI, ACTR2, FUBP1, LRRC15, UBE3C, AP2M1, ATL3, HNRNPK, RSU1, RALY, PDIA4, RAB7A, EPAS1, PICALM, COX5A,
MSH3, RPL38, ZCCHC10, SARS1, CAPZB, AK2, EPRS1, PTRH2, ACTR3, RPL27A, KRT17, LYPLAL1, EIF3H, TUBB1, CSTA, SEC24C, PRKCZ, ACAD9, EIF4A3, RAB1A, EPHX1, PRPS2, GSN, ZBTB9, KPNA1,
CDK12, LAS1L, FLG2, CYB5B, POLR2E, NIP7, PPP1CB, EIF3G, ETV6, PUS1, SENP3, HEATR3, GCDH, SSRP1, ANXA7, DDX17, SSB, CYRIB, HSP90B1, GNAS, MORF4L1, KNL1, KRT2, SLC25A10, CD59,
MRPS23, GNG12, DLST, TRIM28, KLC1, RAB6A
